Organism: Mus musculus
Source: miEAA, GO Annotations indirect mature

microRNAs (13):
- mmu-miR-136-5p
- mmu-miR-15a-5p
- mmu-miR-181a-5p
- mmu-miR-200a-3p
- mmu-miR-200b-3p
- mmu-miR-301b-3p
- mmu-miR-340-5p
- mmu-miR-425-5p
- mmu-miR-466a-3p
- mmu-miR-466d-3p
- mmu-miR-541-5p
- mmu-miR-758-3p
- mmu-miR-7b-5p

microRNA set: microtubule cytoskeleton organization involved in establishment of planar polarity (GO:0090176)
